Organism: Homo sapiens
Source: miEAA, NPInter mature

microRNAs (4):
hsa-miR-1227-3p, hsa-miR-3118, hsa-miR-654-3p, hsa-miR-134-5p

microRNA set: IL17REL
